Organism: Saccharomyces cerevisiae S288C
Source: Gene Ontology annotations
Aspect: molecular function
Evidence codes: IEA electronic annotation; IMP mutant phenotype

Genes annotated directly (1):
- ALG6 (dolichyl-P-Glc:Man(9)GlcNAc(2)-PP-dolichol alpha-1,3-glucosyltransferase): enables, IMP PMID:8877369; IEA

Genes annotated directly: enables, IEA (14):
- ALG13 (N-acetylglucosaminyldiphosphodolichol N-acetylglucosaminyltransferase catalytic subunit ALG13)
- ALG8 (dolichyl-P-Glc:Glc1Man(9)GlcNAc(2)-PP-dolichol alpha-1,3-glucosyltransferase)
- ATG26 (sterol 3-beta-glucosyltransferase)
- CHS1 (chitin synthase CHS1)
- CHS2 (chitin synthase CHS2)
- CHS3 (chitin synthase CHS3)
- KRE2 (alpha-1,2-mannosyltransferase KRE2)
- KTR1 (alpha-1,2-mannosyltransferase KTR1)
- KTR2 (mannosyltransferase KTR2)
- KTR3 (mannosyltransferase KTR3)
- KTR4 (putative mannosyltransferase)
- KTR6 (putative mannosyltransferase)
- TPS1 (alpha,alpha-trehalose-phosphate synthase (UDP-forming) TPS1)
- YUR1 (mannosyltransferase YUR1)

Further genes annotated to more specific terms (64):
- MNN1 (alpha-1,3-mannosyltransferase MNN1)
- OCH1 (initiation-specific alpha-1,6-mannosyltransferase)
- KTR7 (putative mannosyltransferase)
- SMP3 (glycosylphosphatidylinositol-alpha 1,2 mannosyltransferase)
- ALG1 (chitobiosyldiphosphodolichol beta-1,4 mannosyltransferase)
- ALG3 (dolichyl-P-Man:Man(5)GlcNAc(2)-PP-dolichol alpha-1,3-mannosyltransferase)
- PMT7 (putative dolichyl-phosphate-mannose--protein mannosyltransferase)
- TPS3 (trehalose 6-phosphate synthase/phosphatase complex subunit)
- ALG11 (alpha-1,2-mannosyltransferase ALG11)
- MNN5 (alpha-1,2-mannosyltransferase MNN5)
- MNN2 (alpha-1,2-mannosyltransferase MNN2)
- ALG2 (GDP-Man:Man(1)GlcNAc(2)-PP-dolichol alpha-1,3-mannosyltransferase)
- MNN11 (alpha-1,6-mannosyltransferase)
- AUR1 (inositol phosphorylceramide synthase)
- GPI18 (GPI-anchor transamidase GPI18)
- STT3 (dolichyl-diphosphooligosaccharide--protein glycosyltransferase subunit STT3)
- PMT2 (dolichyl-phosphate-mannose-protein mannosyltransferase PMT2)
- OST6 (dolichyl-diphosphooligosaccharide--protein glycotransferase)
- OST3 (dolichyl-diphosphooligosaccharide--protein glycotransferase OST3)
- SUR1 (mannosylinositol phosphorylceramide synthase catalytic subunit SUR1)
- PBN1 (Pbn1p)
- ALG5 (dolichyl-phosphate beta-glucosyltransferase)
- GNT1 (glucose N-acetyltransferase)
- PMT5 (putative dolichyl-phosphate-mannose-protein mannosyltransferase PMT5)
- MNT2 (alpha-1,3-mannosyltransferase MNT2)
- GPH1 (glycogen phosphorylase)
- GLG1 (glycogenin glucosyltransferase GLG1)
- GLC3 (1,4-alpha-glucan branching enzyme)
- PMT4 (dolichyl-phosphate-mannose-protein mannosyltransferase)
- GPI1 (phosphatidylinositol N-acetylglucosaminyltransferase)
- KTR5 (putative mannosyltransferase)
- GPI15 (phosphatidylinositol N-acetylglucosaminyltransferase GPI15)
- GSY1 (glycogen (starch) synthase GSY1)
- CSH1 (mannosylinositol phosphorylceramide synthase catalytic subunit CSH1)
- GPI19 (phosphatidylinositol N-acetylglucosaminyltransferase GPI19)
- ALG9 (dolichyl-P-Man:Man(6)GlcNAc(2)-PP-dolichol alpha-1,2-mannosyltransferase)
- MNT4 (putative alpha-1,3-mannosyltransferase)
- ALG14 (N-acetylglucosaminyldiphosphodolichol N-acetylglucosaminyltransferase anchoring subunit ALG14)
- PMT3 (dolichyl-phosphate-mannose-protein mannosyltransferase PMT3)
- TSL1 (trehalose 6-phosphate synthase/phosphatase complex subunit)
- MNT3 (alpha-1,3-mannosyltransferase MNT3)
- PMT1 (dolichyl-phosphate-mannose-protein mannosyltransferase PMT1)
- GPI10 (putative glycosylphosphatidylinositol-alpha 1,2 mannosyltransferase)
- HOC1 (alpha-1,6-mannosyltransferase)
- SPT14 (phosphatidylinositol N-acetylglucosaminyltransferase SPT14)
- DIE2 (dolichyl-P-Glc:Glc(2)Man(9)GlcNAc(2)-PP-dolichol alpha-1,2- glucosyltransferase)
- GPI14 (glycosylphosphatidylinositol-alpha 1,4 mannosyltransferase I)
- GLG2 (glycogenin glucosyltransferase GLG2)
- MNN10 (alpha-1,6-mannosyltransferase)
- GPI2 (phosphatidylinositol N-acetylglucosaminyltransferase)
- GSC2 (1,3-beta-glucan synthase GSC2)
- ALG12 (dolichyl-P-Man:Man(7)GlcNAc(2)-PP-dolichol alpha-1,6-mannosyltransferase)
- PMT6 (dolichyl-phosphate-mannose-protein mannosyltransferase PMT6)
- GDB1 (bifunctional 4-alpha-glucanotransferase/amylo-alpha-1,6-glucosidase)
- FKS3 (putative 1,3-beta-D-glucan synthase)
- MNN9 (mannosyltransferase complex subunit MNN9)
- ANP1 (Anp1p)
- GSY2 (glycogen (starch) synthase GSY2)
- VAN1 (Van1p)
- DPM1 (dolichyl-phosphate beta-D-mannosyltransferase)
- KRE5 (Kre5p)
- WBP1 (dolichyl-diphosphooligosaccharide-protein glycotransferase)
- PGA1 (Pga1p)
- FKS1 (1,3-beta-D-glucan synthase)

GO term: hexosyltransferase activity
Catalysis of the transfer of a hexosyl group from one compound (donor) to another (acceptor).
Identifier: GO:0016758
Synonyms: transferase activity, transferring hexosyl groups
Parent terms: is a glycosyltransferase activity
Child terms with annotated genes: mannosyltransferase activity (44); mannosylphosphate transferase activity (1); 1,4-alpha-glucan branching enzyme activity (1); 4-alpha-glucanotransferase activity (1); oligosaccharyl transferase activity (4); 1,4-alpha-oligoglucan phosphorylase activity (1); acetylglucosaminyltransferase activity (11); inositol phosphoceramide synthase activity (1); glucosyltransferase activity (16)
